Organism: Homo sapiens
Source: miEAA, GO Annotations mature

microRNAs (1):
- hsa-miR-766-3p

microRNA set: cellular response to interleukin-1 (GO:0071347)
